# Congenital Muscular dystrophy

Organism: Homo sapiens
Source: Enrichr library Rare Diseases AutoRIF ARCHS4 Predictions
Set type: genes associated with a disease
Resource: https://amp.pharm.mssm.edu/geneshot/

Genes (200):
ABRA, AC013461.1, ACO2, ACTA1, ACTN2, ACTN3, ADPRHL1, ADSS1, AGL, ALPK3, AMPD1, ANKRD2, ANKRD23, APOBEC2, ASB10, ASB2, ASB5, ATP2A1, ATP2A2, BIN1, C10orf71, CA3, CACNA1S, CACNG1, CALML6,
CAND2, CASQ1, CASQ2, CAVIN4, CFL2, CH17-472G23.4, CKM, CKMT2, CLIC5, CMYA5, COQ8A, CORO6, COX6A2, CRAT, CSRP3, DCAF6, DES, DHRS7C, DNASE1L1, DUSP13B, DUSP29, ENO3, ESRRA, FABP3, FBP2,
FBXO40, FHL1, FHL3, FITM1, FXYD1, FYCO1, GPD1L, GYS1, HHATL, HJV, HRC, HSPB2-C11orf52, HSPB3, HSPB6, HSPB7, HSPB8, ITGA7, JPH2, KCNJ12, KIF13A, KIF1C, KLHL31, KLHL38, KLHL40, KLHL41,
LAMA2, LAMB2, LDB3, LDHD, LMCD1, LMOD2, LRRC14B, LRRC2, LRRC20, LRRC39, MAP4, MB, MFN2, MYADML2, MYBPC1, MYBPC2, MYF6, MYH1, MYH2, MYH7, MYL1, MYL11, MYL3, MYLK2, MYO18A,
MYO18B, MYOM1, MYOM2, MYOM3, MYOT, MYOZ1, MYOZ2, MYOZ3, MYPN, NEB, NEXN, NFE2L1, NMRK2, NRAP, NT5C1A, OBSCN, OGDH, OPTN, PACSIN3, PDE4DIP, PDLIM3, PEBP4, PERM1, PFKFB1, PFKM,
PGAM2, PGM1, PLPP7, PPDPFL, PPP1R3A, PPP1R3C, PRKACA, PRKAG3, PROB1, PTP4A3, PYGM, RBM24, RHOQ, RP11-766F14.2, RPL3L, RPL7P3, RTN2, RYR1, S100A1, SAMD4A, SCN4A, SEMA6C, SETD7, SGCA, SGCG,
SH3BGR, SHISA4, SLC25A4, SLC41A1, SLN, SMCO1, SMPX, SMTNL1, SMTNL2, SMYD1, SNTA1, SPEG, SRL, SRPK3, STAC3, STBD1, STYXL2, SVIL, SYNM, SYNPO, SYNPO2L, SYPL2, TACC2, TCAP, TCEA3,
TMEM38A, TMEM52, TMOD4, TNNC1, TNNC2, TNNI1, TNNI2, TNNT1, TNNT3, TPM2, TRDN, TRIM54, TRIM63, TRIP10, TTN, TXLNB, UCP3, UNC45B, USP13, VGLL2, WI2-1896O14.1, XIRP1, XIRP2, YBX3, ZBTB47
